# absent parotid gland

Organism: Mus musculus
Source: Mouse Genome Informatics, Mammalian Phenotype annotations of single-gene genotypes

absence of the largest of the major salivary glands situated below and in front of each ear

Genes whose perturbation gives this phenotype (1):
- Six1 (sine oculis-related homeobox 1): Six1<tm1Mair>/Six1<tm1Mair> PMID:12834866

Identifier: MP:0008429
Synonyms: absent external salivary gland morphology; absent glandula parotidea morphology; absent glandula parotis morphology
Parent terms: is a abnormal parotid gland morphology
